Organism: Homo sapiens
Source: miEAA, NPInter precursor

microRNAs (1):
- hsa-mir-30c-1

microRNA set: MRPS16
